Renal Agenesis
Homo sapiens, Enrichr library GeDiPNet 2023

Set type: genes associated with a disease
Resource: http://gedipnet.bicnirrh.res.in/

Genes (99):
- CPLANE1 (ciliogenesis and planar polarity effector complex subunit 1)
- FGF8 (fibroblast growth factor 8)
- NDUFS2 (NADH:ubiquinone oxidoreductase core subunit S2)
- SUFU (SUFU negative regulator of hedgehog signaling)
- ATRX (ATRX chromatin remodeler)
- FGF10 (fibroblast growth factor 10)
- PBX1 (PBX homeobox 1)
- OFD1 (OFD1 centriole and centriolar satellite protein)
- NSDHL (NAD(P) dependent 3-beta-hydroxysteroid dehydrogenase NSDHL)
- PIEZO2 (piezo type mechanosensitive ion channel component 2)
- GLI2 (GLI family zinc finger 2)
- IL17RD (interleukin 17 receptor D)
- CHD7 (chromodomain helicase DNA binding protein 7)
- KIF14 (kinesin family member 14)
- WNT3 (Wnt family member 3)
- RET (ret proto-oncogene)
- ZIC3 (Zic family zinc finger 3)
- DISP1 (dispatched RND transporter family member 1)
- SDCCAG8 (SHH signaling and ciliogenesis regulator SDCCAG8)
- SEMA3E (semaphorin 3E)
- KIF7 (kinesin family member 7)
- INSL3 (insulin like 3)
- FANCC (FA complementation group C)
- MKS1 (MKS transition zone complex subunit 1)
- CCNQ (cyclin Q)
- RPL26 (ribosomal protein L26)
- HNF4A (hepatocyte nuclear factor 4 alpha)
- GLI3 (GLI family zinc finger 3)
- NDUFB8 (NADH:ubiquinone oxidoreductase subunit B8)
- WNT4 (Wnt family member 4)
- FGFR1 (fibroblast growth factor receptor 1)
- FGF17 (fibroblast growth factor 17)
- CDON (cell adhesion associated, oncogene regulated)
- DDX3X (DEAD-box helicase 3 X-linked)
- PTCH1 (patched 1)
- VANGL1 (VANGL planar cell polarity protein 1)
- PHGDH (phosphoglycerate dehydrogenase)
- EYA1 (EYA transcriptional coactivator and phosphatase 1)
- TCTN3 (tectonic family member 3)
- NDUFAF3 (NADH:ubiquinone oxidoreductase complex assembly factor 3)
- NODAL (nodal growth differentiation factor)
- SOX10 (SRY-box transcription factor 10)
- FANCB (FA complementation group B)
- GREB1L (GREB1 like retinoic acid receptor coactivator)
- FLRT3 (fibronectin leucine rich transmembrane protein 3)
- HS6ST1 (heparan sulfate 6-O-sulfotransferase 1)
- NSMF (NMDA receptor synaptonuclear signaling and neuronal migration factor)
- DLL1 (delta like canonical Notch ligand 1)
- FOXH1 (forkhead box H1)
- FEZF1 (FEZ family zinc finger 1)
- FAM149B1 (family with sequence similarity 149 member B1)
- TMEM216 (transmembrane protein 216)
- ZIC2 (Zic family zinc finger 2)
- TGIF1 (TGFB induced factor homeobox 1)
- TACR3 (tachykinin receptor 3)
- DUSP6 (dual specificity phosphatase 6)
- CEP55 (centrosomal protein 55)
- ANOS1 (anosmin 1)
- FGFR3 (fibroblast growth factor receptor 3)
- TP63 (tumor protein p63)
- HNF1B (HNF1 homeobox B)
- LRP4 (LDL receptor related protein 4)
- FREM2 (FRAS1 related extracellular matrix 2)
- SIX1 (SIX homeobox 1)
- DHCR24 (24-dehydrocholesterol reductase)
- PROK2 (prokineticin 2)
- DHCR7 (7-dehydrocholesterol reductase)
- TMCO1 (transmembrane and coiled-coil domains 1)
- THOC6 (THO complex subunit 6)
- FUZ (fuzzy planar cell polarity protein)
- FGFR2 (fibroblast growth factor receptor 2)
- GAS1 (growth arrest specific 1)
- SHH (sonic hedgehog signaling molecule)
- SPRY4 (sprouty RTK signaling antagonist 4)
- HESX1 (HESX homeobox 1)
- ITGA8 (integrin subunit alpha 8)
- SCO2 (synthesis of cytochrome C oxidase 2)
- FANCD2 (FA complementation group D2)
- KISS1R (KISS1 receptor)
- TFAP2A (transcription factor AP-2 alpha)
- SURF1 (SURF1 cytochrome c oxidase assembly factor)
- FANCE (FA complementation group E)
- CRIPTO (cripto, EGF-CFC family member)
- FANCA (FA complementation group A)
- CIT (citron rho-interacting serine/threonine kinase)
- HOXD13 (homeobox D13)
- FGF20 (fibroblast growth factor 20)
- SEMA3A (semaphorin 3A)
- SALL4 (spalt like transcription factor 4)
- KIAA0753 (KIAA0753)
- PROKR2 (prokineticin receptor 2)
- PUF60 (poly(U) binding splicing factor 60)
- CCDC141 (coiled-coil domain containing 141)
- WDR11 (WD repeat domain 11)
- SH2B1 (SH2B adaptor protein 1)
- FREM1 (FRAS1 related extracellular matrix 1)
- PDE6D (phosphodiesterase 6D)
- SIX3 (SIX homeobox 3)
- DCC (DCC netrin 1 receptor)
